PD182820
Homo sapiens, Probes & Drugs

Targets (6):
- CCNA1 (cyclin A1): biochemical pActivity 4.11
- CCNA2 (cyclin A2): biochemical pActivity 4.11
- CCNB1 (cyclin B1): biochemical pActivity 4.17
- CDK1 (cyclin dependent kinase 1): biochemical pActivity 4.17
- CDK2 (cyclin dependent kinase 2): biochemical pActivity 4.11
- MGMT (O-6-methylguanine-DNA methyltransferase): cellular pActivity 5.29
